MP:0000575 increased foot pad pigmentation
Mus musculus, Enrichr library MGI Mammalian Phenotype 2017

Set type: genes associated with a phenotype

Genes (10):
Trp53, Krt2, Gna11, Rpl27a, Mdm4, Egfr, Rad50, Mdm2, Rps20, Nf1
